microtubule plus-end binding (GO:0051010)
Saccharomyces cerevisiae, YeastEnrichr library GO Molecular Function 2018

Set type: genes annotated to a Gene Ontology molecular function

Genes (14):
- ASK1 (Ask1p)
- BIM1 (microtubule-binding protein BIM1)
- DAD1 (Dad1p)
- DAD2 (Dad2p)
- DAD3 (Dad3p)
- DAD4 (Dad4p)
- DAM1 (Dam1p)
- DUO1 (Duo1p)
- HSK3 (Hsk3p)
- NDL1 (Ndl1p)
- PAC1 (Pac1p)
- SPC19 (Spc19p)
- SPC34 (Spc34p)
- STU2 (Stu2p)
